Disease: encephalitis
Species: Mus musculus
Database: Alliance of Genome Resources disease annotations
Description: A brain disease that is characterized as an acute inflammation of the brain with flu-like symptoms.
Identifier: DOID:9588
Synonyms: brain inflammation; Rasmussen's Syndrome; Rasmussen encephalitis; Rasmussen syndrome
Parent terms: is a Inflammation; is a brain disease
Child terms with annotated genes: meningoencephalitis (1); Infectious Encephalitis (16)
Evidence codes: IEA electronic annotation

Associated genes (14):
- Cdk4 (cyclin dependent kinase 4): implicated via orthology, IEA based on CAK1 (Sce)
- Cdk6 (cyclin dependent kinase 6): implicated via orthology, IEA based on CAK1 (Sce)
- Cxcl10 (C-X-C motif chemokine ligand 10): marker via orthology, IEA based on Cxcl10 (Rno)
- Il1b (interleukin 1 beta): marker via orthology, IEA based on Il1b (Rno)
- Il1rn (interleukin 1 receptor antagonist): marker via orthology, IEA based on Il1rn (Rno)
- Mbp (myelin basic protein): marker via orthology, IEA based on Mbp (Rno)
- Nefh (neurofilament, heavy polypeptide): marker via orthology, IEA based on NEFH (Hsa)
- Nefl (neurofilament, light polypeptide): marker via orthology, IEA based on NEFL (Hsa)
- Nfkbia (nuclear factor of kappa light polypeptide gene enhancer in B cells inhibitor, alpha): marker via orthology, IEA based on Nfkbia (Rno)
- Ngb (neuroglobin): marker via orthology, IEA based on Ngb (Rno)
- Rela (Rela proto-oncogene, NFKB subunit): implicated via orthology, IEA based on Rela (Rno)
- Rnh1 (ribonuclease/angiogenin inhibitor 1): implicated via orthology, IEA based on RNH1 (Hsa)
- Syf2 (SYF2 homolog, RNA splicing factor (S. cerevisiae)): marker via orthology, IEA based on Syf2 (Rno)
- Tnf (tumor necrosis factor): marker via orthology, IEA based on Tnf (Rno)

Further genes annotated to more specific terms (16):
- Ace (angiotensin I converting enzyme)
- Aif1 (allograft inflammatory factor 1)
- Becn1 (beclin 1, autophagy related)
- Ccr5 (C-C motif chemokine receptor 5)
- Cd40 (CD40 antigen)
- Cd40lg (CD40 ligand)
- E2f1 (E2F transcription factor 1)
- Ifnl2 (interferon lambda 2)
- Ifnl3 (interferon lambda 3)
- Kir3dl1 (killer cell immunoglobulin-like receptor, three domains, long cytoplasmic tail, 1)
- Kir3dl2 (killer cell immunoglobulin-like receptor, three domains, long cytoplasmic tail, 2)
- Mmp9 (matrix metallopeptidase 9)
- Rfc1 (replication factor C (activator 1) 1)
- S100b (S100 protein, beta polypeptide, neural)
- Traf3 (TNF receptor-associated factor 3)
- Tyrobp (TYRO protein tyrosine kinase binding protein)
